succinate-semialdehyde dehydrogenase [NAD(P)+] activity
Candida tropicalis MYA-3404, Gene Ontology annotations

Catalysis of the reaction: succinate semialdehyde + NAD(P)+ + H2O = succinate + NAD(P)H + H+.

Identifier: GO:0009013
Parent terms: is a oxidoreductase activity, acting on the aldehyde or oxo group of donors, NAD or NADP as acceptor
Aspect: molecular function
Evidence codes: IEA electronic annotation

Genes annotated directly (2):
- CTRG_02332 (succinate-semialdehyde dehydrogenase (NAD(P)(+))): enables, IEA
- UGA2 (Uga2p): enables, IEA
